Organism: Rattus norvegicus
Source: Gene Ontology annotations
Aspect: biological process
Evidence codes: IDA direct assay

Genes annotated directly (2):
- Atp5pf (ATP synthase peripheral stalk subunit F6): involved in, IDA PMID:9822642
- Hrh2 (histamine receptor H 2): involved in, IDA PMID:1313563

GO term: negative regulation of arachidonate secretion
Any process that stops, prevents or reduces the frequency, rate or extent of arachidonic acid secretion.
Identifier: GO:1900139
Synonyms: down regulation of arachidonic acid secretion; down-regulation of arachidonic acid secretion; downregulation of arachidonic acid secretion; negative regulation of arachidonic acid secretion
Parent terms: is a negative regulation of icosanoid secretion; is a regulation of arachidonate secretion
Regulates: negatively regulates arachidonate secretion
